polar body extrusion after meiotic divisions
Gallus gallus, Gene Ontology annotations

The cell cycle process in which two small cells are generated, as byproducts destined to degenerate, as a result of the first and second meiotic divisions of a primary oocyte during its development to a mature ovum. One polar body is formed in the first division of meiosis and the other in the second division; at each division, the cytoplasm divides unequally, so that the polar body is of much smaller size than the developing oocyte. At the second division in which a polar body is formed, the polar body and the developing oocyte each contain a haploid set of chromosomes.

Identifier: GO:0040038
Parent terms: is a meiotic cytokinesis; part of female meiotic nuclear division
Aspect: biological process
Evidence codes: IBA biological aspect of ancestor; IEA electronic annotation

Genes annotated directly (5):
- ORC4 (origin recognition complex subunit 4): involved in, IEA
- SPIRE1 (spire type actin nucleation factor 1): involved in, IBA
- SPIRE1L (spire-type actin nucleation factor 1-like): involved in, IBA
- SPIRE2 (spire-type actin nucleation factor 2): involved in, IBA; IEA
- WASHC5 (WASH complex subunit 5): involved in, IEA
